Organism: Bos taurus
Source: Gene Ontology annotations
Aspect: cellular component
Evidence codes: IEA electronic annotation

Genes annotated directly (2):
- NPLOC4 (NPL4 homolog, ubiquitin recognition factor): part of, IEA
- UFD1 (ubiquitin recognition factor in ER associated degradation 1): part of, IEA

GO term: UFD1-NPL4 complex
A dimeric protein complex that contains the co-factors for the ATPase VCP/p97 (Cdc48p in budding yeast). In mammals, this complex consists of UFD1L (UFD1) and NPLOC4 (NPL4). In budding yeast, the complex is a dimer of Ufd1p and Npl4p.
Identifier: GO:0036501
Synonyms: Npl4p-Ufd1p complex; Ufd1-Npl4 binary complex; Ufd1-Npl4 cofactor complex; Ufd1/Npl4 complex; UFD1L-NPLOC4 complex
Parent terms: is a protein-containing complex; part of cytoplasm
